Phenotype: normal level of meiotic gene mRNA during vegetative growth
Species: Schizosaccharomyces pombe
Database: PomBase single-locus phenotype annotations
Description: A cell phenotype observed in the vegetative growth phase of the life cycle in which the amount of one or more RNAs that are normally expressed during meiosis measured in a cell is normal (i.e. indistinguishable from wild type).
Identifier: FYPO:0007281
Synonyms: normal level of meiosis gene mRNA during vegetative growth; normal level of meiotic gene RNA during vegetative growth; normal level of meiotic gene transcripts during vegetative growth; normal level of meiotic nuclear division gene mRNA during vegetative growth
Parent terms: is a normal RNA level during vegetative growth
Child terms with annotated genes: normal level of DSR-containing meiotic gene mRNA during vegetative growth (10)

Genes whose perturbation gives this phenotype (4):
- cid14 (TRAMP complex poly(A) polymerase subunit Cid14): cid14delta (deletion, quantitative PCR) PMID:20622014
- dis3 (3'-5' exoribonuclease subunit Dis3): dis3-54 (amino_acid_mutation, Not assayed or wild type, quantitative PCR) PMID:20622014
- rrp6 (exosome 3'-5' exoribonuclease subunit Rrp6): rrp6delta (deletion, transcript expression level) PMID:29618061
- ski7 (ski complex-interacting GTPase): ski7delta (deletion, quantitative PCR) PMID:20622014

Further genes annotated to more specific terms (9):
- ago1 (argonaute)
- mei2 (RNA-binding protein Mei2)
- pir2 (C2H2-type zinc finger domain-containing protein)
- sme2 (ncRNA)
- mamRNA
- rhn1 (RNA polymerase II transcription termination factor)
- red1 (protein Red1)
- snR107
- rmn1 (MTREC (exosome adaptor) complex RNA-binding subunit Rmn1)
